Organism: Homo sapiens
Source: miEAA, miRTarBase mature

microRNAs (2):
hsa-miR-1-3p, hsa-miR-335-5p

microRNA set: ISG20
